Structure: lateral funiculus
Species: Danio rerio
Database: Alliance of Genome Resources curated wild-type expression
Identifier: ZFA:0000533
Synonyms: lateral funiculi
Parent terms: is a anatomical entity; is a multi-tissue structure; part of spinal cord
Aspect: zebrafish anatomy

Genes expressed here (2):
- abhd12 (abhydrolase domain containing 12, lysophospholipase): (Adult, RNA in situ) PMID:27890673
- mpz (myelin protein zero): (Adult, immunohistochemistry) PMID:21452240; (Larval:Days 21-29, immunohistochemistry) PMID:21452240
